Organism: Drosophila melanogaster
Source: FlyBase phenotype annotations (phenotypic class, or the anatomical structure affected)

Genes whose perturbation gives this phenotype (7):
- gcm (glial cells missing): gcm<ΔP1> PMID:18273400
- mmy (mummy): mmy<GA760> PMID:16277981; mmy<GA74> PMID:16277981
- PlexB (Plexin B): PlexB<KG00878> (embryonic stage) PMID:21521614
- robo3 (roundabout 3): robo3<1> PMID:20144763; robo3<1> PMID:20206526; robo3<1> PMID:12526771; 1 more
- sli (slit): sli<2> PMID:12526771
- tutl (turtle): tutl<01085> PMID:19686588
- Wnt5 (Wnt oncogene analog 5): Wnt5<400> PMID:15282154

Phenotype: intermediate longitudinal fascicle
Longitudinal fascicle of the larval ventral nerve cord that is located in an intermediate position on the medial-lateral axis.
Identifier: FBbt:00005903
Parent terms: is a larval longitudinal connective
